# NCI-H290

Organism: Homo sapiens
Source: Harmonizome dataset Sanger Dependency Map Cancer Cell Line Proteomics
Set type: cell line
Association: gene-cell line associations by differential expression of genes across cell lines
Measurement: protein expression by mass spectrometry

cell line derived from Mesothelioma Unknown (Cell Model Passports, SIDM00518)

Higher abundance (99):
- AASS (aminoadipate-semialdehyde synthase)
- ADAMTS12 (ADAM metallopeptidase with thrombospondin type 1 motif 12)
- AGMAT (agmatinase (putative))
- BAZ2A (bromodomain adjacent to zinc finger domain 2A)
- BET1L (Bet1 golgi vesicular membrane trafficking protein like)
- BRIX1 (biogenesis of ribosomes BRX1)
- C1QBP (complement C1q binding protein)
- CCDC126 (coiled-coil domain containing 126)
- CCDC137 (coiled-coil domain containing 137)
- CCDC93 (CCC complex scaffolding subunit CCDC93)
- CEBPZ (CCAAT enhancer binding protein zeta)
- CHMP6 (charged multivesicular body protein 6)
- COA7 (cytochrome c oxidase assembly factor 7)
- COG4 (component of oligomeric golgi complex 4)
- COIL (coilin)
- DCAF13 (DDB1 and CUL4 associated factor 13)
- DDX10 (DEAD-box helicase 10)
- DDX18 (DEAD-box helicase 18)
- DDX21 (DExD-box helicase 21)
- DDX27 (DEAD-box helicase 27)
- DDX54 (DEAD-box helicase 54)
- DNPEP (aspartyl aminopeptidase)
- EBNA1BP2 (EBNA1 binding protein 2)
- FASTKD5 (FASTK mitochondrial RNA regulator 5)
- FTSJ3 (FtsJ RNA 2'-O-methyltransferase 3)
- GAR1 (GAR1 ribonucleoprotein)
- GFM2 (GTP dependent ribosome recycling factor mitochondrial GFM2)
- GIT2 (GIT ArfGAP 2)
- GOLIM4 (golgi integral membrane protein 4)
- GOSR2 (golgi SNAP receptor complex member 2)
- GPATCH4 (G-patch domain containing 4 (gene/pseudogene))
- GRSF1 (G-rich RNA sequence binding factor 1)
- GTPBP4 (GTP binding protein 4)
- HCCS (holocytochrome c synthase)
- HELLS (helicase, lymphoid specific)
- HNRNPA1 (heterogeneous nuclear ribonucleoprotein A1)
- HTRA2 (HtrA serine peptidase 2)
- KHK (ketohexokinase)
- KRR1 (KRR1 small subunit processome component)
- LYAR (Ly1 antibody reactive)
- M6PR (mannose-6-phosphate receptor, cation dependent)
- MAK16 (MAK16 homolog)
- MCAM (melanoma cell adhesion molecule)
- MEF2B (myocyte enhancer factor 2B)
- MOCS2 (molybdenum cofactor synthesis 2)
- MOGS (mannosyl-oligosaccharide glucosidase)
- MYH10 (myosin heavy chain 10)
- NEDE (nephropathy, progressive, with deafness)
- NIFK (nucleolar protein interacting with the FHA domain of MKI67)
- NKRF (NFKB repressing factor)
- NOC2L (NOC2 like nucleolar associated transcriptional repressor)
- NOC3L (NOC3 like DNA replication regulator)
- NOP2 (NOP2 nucleolar protein)
- NSA2 (NSA2 ribosome biogenesis factor)
- OR7E7P (olfactory receptor family 7 subfamily E member 7 pseudogene)
- OSBPL8 (oxysterol binding protein like 8)
- PDCD11 (programmed cell death 11)
- PDCL3 (phosducin like 3)
- PELP1 (proline, glutamate and leucine rich protein 1)
- POP1 (POP1 ribonuclease P/MRP subunit)
- PRR3 (proline rich 3)
- RAB14 (RAB14, member RAS oncogene family)
- RBM12B (RNA binding motif protein 12B)
- RBM14 (RNA binding motif protein 14)
- RBM34 (RNA binding motif protein 34)
- RPL7L1 (ribosomal protein L7 like 1)
- RRP36 (ribosomal RNA processing 36)
- RRP8 (ribosomal RNA processing 8)
- RSL1D1 (ribosomal L1 domain containing 1)
- SCO1 (synthesis of cytochrome C oxidase 1)
- SLC25A3 (solute carrier family 25 member 3)
- SNAP23 (synaptosome associated protein 23)
- SNORA49 (small nucleolar RNA, H/ACA box 49)
- SORT1 (sortilin 1)
- SRMS (src-related kinase lacking C-terminal regulatory tyrosine and N-terminal myristylation sites)
- STAT3 (signal transducer and activator of transcription 3)
- STOML2 (stomatin like 2)
- SURF6 (surfeit 6)
- TEX10 (testis expressed 10)
- TGOLN2 (trans-golgi network protein 2)
- TIMM13 (translocase of inner mitochondrial membrane 13)
- TIMM8A (translocase of inner mitochondrial membrane 8A)
- TMEM167A (transmembrane protein 167A)
- TMEM33 (transmembrane protein 33)
- TOR1A (torsin family 1 member A)
- TOR1AIP2 (torsin 1A interacting protein 2)
- TOR1B (torsin family 1 member B)
- TRIM24 (tripartite motif containing 24)
- UNC119B (unc-119 lipid binding chaperone B)
- UTP14A (UTP14A small subunit processome component)
- UTP18 (UTP18 small subunit processome component)
- UTP20 (UTP20 small subunit processome component)
- VAMP7 (vesicle associated membrane protein 7)
- VPS37C (VPS37C subunit of ESCRT-I)
- WDR18 (WD repeat domain 18)
- WDR36 (WD repeat domain 36)
- YME1L1 (YME1 like 1 ATPase)
- ZNF248 (zinc finger protein 248)
- ZNF384 (zinc finger protein 384)

Lower abundance (99):
TUBGCP2, SAR1B, RABEP1, PGM5, SPATA16, COMMD2, FARSA, CPNE1, AMIGO2, HSP90AA1, CDC34, KIF11, PHACTR4, HYDIN, COMMD3, DCK, ZC3H15, NUDCD2, DNAH8, UBE3A, THOC3, GPS1, PPP3CA, XPNPEP3, BIN1,
TUBB4A, TSR3, SNX9, CTBP1, GEMIN5, LRRC47, ACBD6, EDN3, BAG5, OSGEP, GTF2F1, MORC2, FAM114A2, TARBP1, GTF2E1, DNM2, UBE2I, SMC1B, ITGA7, PIH1D1, ASCC2, CLUH, SSU72, CCDC88A, OLA1,
CDC16, NELFE, CFAP47, MAT2B, ANO10, AP1B1, YEATS2, PPP5C, MAPK14, APEX1, NAE1, PSMB2, FCHSD2, PRRC2A, TRAPPC3, STAT1, RWDD3, SUMO2, CNTLN, MAP1S, PITPNB, BROX, OTUD4, PELO, RAN,
UIMC1, VPS4B, TWF2, LOC100422168, EEF1G, USP8, MAPK3, GPI, EIF4E, PATL1, HIRIP3, GMPS, PAFAH1B3, ARHGAP12, PEX13, ERO1B, TALDO1, FARSB, SDHB, DPH2, RMI2, HMGB1, TKT, ACAT2

Link: https://cellmodelpassports.sanger.ac.uk/passports/SIDM00518
